Disease: Cowden syndrome 7
Species: Rattus norvegicus
Database: Alliance of Genome Resources disease annotations
Description: A Cowden syndrome that has material basis in heterozygous mutation in the SEC23B gene on chromosome 20p11.
Identifier: DOID:0081003
Synonyms: CWS7
Parent terms: is a autosomal dominant disease; is a Cowden syndrome
Evidence codes: IEA electronic annotation

Associated genes (1):
- Sec23b (SEC23 B, COPII component): implicated via orthology, IEA based on SEC23B (Hsa)
